Organism: Schizosaccharomyces pombe
Source: PomBase single-locus phenotype annotations

Genes whose perturbation gives this phenotype (3):
- ams1 (alpha-mannosidase): ams1delta (deletion, Enzyme assay data) PMID:16079177
- mns1 (mannosyl-oligosaccharide 1,2-alpha-mannosidase): mns1delta (deletion, Enzyme assay data) PMID:16079177
- gda1 (guanosine diphosphatase): gda1delta (deletion, Substance quantification) PMID:12686557

Phenotype: normal Man9GlcNAc level
A cell phenotype observed in the vegetative growth phase of the life cycle in which the amount of Man9GlcNAc2 measured in a cell is normal (i.e. indistinguishable from wild type). Man9GlcNAc2 is any N-glycan that consists of a branched undecasaccharide consisting of nine D-mannosyl residues and two N-acetylglucosamine residues.
Identifier: FYPO:0001143
Synonyms: normal cellular Man9GlcNAc level; normal Man9GlcNAc level during vegetative growth; normal Man9GlcNAc2 level
Parent terms: is a normal polysaccharide level
